Organism: Rattus norvegicus
Source: PathWhiz, Enrichment Map gene sets
Note: members projected from human orthologs

Genes (39):
- Abcc8 (ATP binding cassette subfamily C member 8)
- Abcc9 (ATP binding cassette subfamily C member 9)
- Adrb1 (adrenoceptor beta 1)
- Atp1a1 (ATPase Na+/K+ transporting subunit alpha 1)
- Atp1a2 (ATPase Na+/K+ transporting subunit alpha 2)
- Atp1a3 (ATPase Na+/K+ transporting subunit alpha 3)
- Atp1a4 (ATPase Na+/K+ transporting subunit alpha 4)
- Atp1b1 (ATPase Na+/K+ transporting subunit beta 1)
- Atp1b2 (ATPase Na+/K+ transporting subunit beta 2)
- Atp1b3 (ATPase Na+/K+ transporting subunit beta 3)
- Atp2a2 (ATPase sarcoplasmic/endoplasmic reticulum Ca2+ transporting 2)
- Cacna1c (calcium voltage-gated channel subunit alpha1 C)
- Cacna1g (calcium voltage-gated channel subunit alpha1 G)
- Cacna1h (calcium voltage-gated channel subunit alpha1 H)
- Cacna2d2 (calcium voltage-gated channel auxiliary subunit alpha2delta 2)
- Cacnb1 (calcium voltage-gated channel auxiliary subunit beta 1)
- Chrm2 (cholinergic receptor, muscarinic 2)
- Dlg1 (discs large MAGUK scaffold protein 1)
- Fxyd2 (FXYD domain-containing ion transport regulator 2)
- Hcn4 (hyperpolarization activated cyclic nucleotide-gated potassium channel 4)
- Kcna5 (potassium voltage-gated channel subfamily A member 5)
- Kcnd3 (potassium voltage-gated channel subfamily D member 3)
- Kcne1 (potassium voltage-gated channel subfamily E regulatory subunit 1)
- Kcne2 (potassium voltage-gated channel subfamily E regulatory subunit 2)
- Kcnh2 (potassium voltage-gated channel subfamily H member 2)
- Kcnj11 (potassium inwardly-rectifying channel, subfamily J, member 11)
- Kcnj2 (potassium inwardly-rectifying channel, subfamily J, member 2)
- Kcnj3 (potassium inwardly-rectifying channel, subfamily J, member 3)
- Kcnj4 (potassium inwardly-rectifying channel, subfamily J, member 4)
- Kcnj5 (potassium inwardly-rectifying channel, subfamily J, member 5)
- Kcnj8 (potassium inwardly-rectifying channel, subfamily J, member 8)
- Kcnk1 (potassium two pore domain channel subfamily K member 1)
- Kcnq1 (potassium voltage-gated channel subfamily Q member 1)
- Prkaca (protein kinase cAMP-activated catalytic subunit alpha)
- Scn5a (sodium voltage-gated channel alpha subunit 5)
- Slc8a1 (solute carrier family 8 member A1)
- Snta1 (syntrophin, alpha 1)
- Sntb1 (syntrophin, beta 1)
- Tpm2 (tropomyosin 2)

Pathway: Fosphenytoin (Antiarrhythmic) Action Pathway
Identifier: PW000379
